# 59M

Organism: Homo sapiens
Source: Harmonizome dataset DepMap CRISPR Gene Dependency
Set type: cell line
Association: gene-cell line associations by sensitivity of cell line to gene knockdown
Measurement: relative cell proliferation

High-Grade Serous Ovarian Cancer cell line (Cancer Dependency Map)

Genes (504):
POTEC, PDIA5, RARRES2, GLYATL1, NDST2, ADGRE5, EREG, PTPRN2, LRRC59, SMARCD3, SMIM8, DSE, MUC5B, FOXP3, FAM161B, CERS3, PRR4, CFP, PTPRZ1, PLCH1, TEX29, TOB2, SPATA31A3, OPRD1, TMUB1,
PSMA8, TMEM86B, GPX2, KDM6B, LCE1D, CIB3, IL2, NPFF, KIR3DL2, CD8A, AGO4, OR13D1, SYT5, DCAF11, SHANK1, PATE1, ALDH18A1, YAF2, ZNF579, EVX2, COL17A1, CCNB3, XAGE2, TMEM144, UGT3A1,
DGAT1, SLC71A1, C1QTNF2, OR5T1, SLC26A11, ZNF835, CCL20, OR1K1, CR2, RNF25, SMIM17, IFNLR1, RCN1, FARP1, SLC26A8, DCP1B, MSS51, ASIC3, TRAPPC6B, SLC22A13, CACNB2, SCGB3A2, ONECUT2, SLC25A30, ZNF451,
C1orf198, RAB40B, RADIL, ZNF671, PLEKHG3, OR6B2, SDSL, MYDGF, LRGUK, ZBTB9, NEURL2, PRSS50, SUMO1, DUOX2, METTL8, NUTM2F, VSX1, PTTG1IP, SLC45A2, CDK5, CMPK2, MORC1, FBN1, TSPEAR, PPP1R3F,
PHEX, KLK9, QDPR, MEGF8, CACNA1S, STX1B, NACC1, UROC1, ZIC1, PABIR2, KCNJ8, IGFBP7, ZNF227, MYT1L, CPXCR1, IKBIP, LTA, KIFC1, CCDC150, SLCO1C1, KRT72, NUDT6, OR5AN1, IMPDH1, RIOK3,
SSX7, MOGS, VDAC3, CCDC138, CBARP, FAM124B, ZXDB, LGALS12, CNKSR2, BOLA1, OR10A2, RAX2, NRSN2, ENHO, AMHR2, ICA1, SVIL, TFCP2, SWI5, SS18L1, ADPRM, NEK6, CCDC180, LITAF, PARP1,
PRSS37, RAB11FIP5, YIPF3, PAFAH2, HTR2A, ADAM9, PGPEP1, ACTL7A, SPATA6, OTOP3, PROCR, NNT, FBXO10, OR52B6, IQSEC2, ZNF775, SSC4D, KIAA1958, IL24, RETREG3, TMTC4, CEMIP, ZBP1, SLC1A1, RHBDL2,
SPINK4, RETNLB, S100PBP, ZNF417, BEX5, HORMAD1, DYNC2I2, OR4D9, APEX2, MPI, GALNT18, PDE3B, SEPTIN8, TSSK6, FBXO41, SEC11A, AKT1S1, CLEC12A, KPLCE, RNASEL, ASNS, CABP7, FBXO16, PHGDH, SLX9,
ATF5, SEC24A, EIF4EBP1, KLHL36, VRK2, CLDN2, PHF8, SEC31B, SNRK, FGFR1, FRZB, FBXO46, SUFU, ARSD, THBS2, TIAL1, EPS8L3, PRKCSH, IVL, ZNF16, GIMAP6, RIC8B, MMP24, PMS2, FAM91A1,
LENEP, C19orf18, G6PD, SMIM24, PTPN3, HELZ, FFAR1, STAT1, JSRP1, SEC14L4, FUT8, CNP, GOLM1, CTSS, TMC1, EDDM3A, MCRIP2, GARNL3, TSPAN33, CCR9, FRMD4A, CDCA2, FAM120C, PTPRB, KLHL31,
TMEM255B, EIF2AK4, CCDC9B, UBR1, SLC71A2, PCDHAC1, USP1, HK1, CEP20, HOMER3, PARVG, CIMAP1D, NUP62CL, TACR1, PNPLA6, NUDT10, MORN3, SPAG17, WDR86, OGFOD1, GPANK1, YJEFN3, KIR3DL1, MEGF11, P2RX4,
CAPN1, BMP8A, EFCAB14, TMEFF2, CEP295NL, TSLIG2, C8G, PFKM, CABP1, SLC33A1, PYCR3, SLC25A18, WSCD1, C2orf42, GALNTL5, TMBIM6, STT3A, SPIDR, DCC, OAT, TANC1, DCAF4L1, CNGB1, MCEMP1, EIPR1,
EPB41L2, ZP1, PTGDR2, OR52K2, HNRNPA3, APBB1, SYNDIG1, RRAS, FXR2, C11orf68, LURAP1L, VCF2, ANK1, HOXC9, PYGL, MAOB, CERKL, DNAJB1, CCL8, DGKI, BTBD1, TAPT1, PRPH, UMOD, ACAN,
MIXL1, CCDC142, PRELID3A, DYNLT4, ITPRIPL1, RRH, ADPRS, THOP1, IGFL2, FCRL2, D2HGDH, CLMP, SLC16A8, TENT4B, OR51F2, GZMH, PPP2R5D, ATAD2, TLL2, TMEFF1, CLIP3, AKR1B1, ABRAXAS2, DNMT3L, STPG2,
IMPACT, PDXDC1, DNAJC19, ALPI, LRRC8C, FGD1, GPR39, ZFYVE19, CAMKV, TFAP2D, RASAL3, GANAB, MIIP, FAM151A, RAB18, FAM89B, INA, RHCE, OR6B1, NDNF, ITGB1, DSG3, LCE3D, RCCD1, CD86,
SPATS2, HPR, MS4A5, OR6M1, IGSF5, SPINK5, PSMB10, CNOT6, CA12, FYN, LCE4A, PRR22, OR10AD1, LCE1B, KLHL26, PAGE4, CNOT11, NEURL1B, ZNF195, ESRRA, SLAMF1, TRAPPC2L, GON4L, CEACAM3, USP34,
NLN, IL12A, NOL4L, PCDHGA11, DNTT, IGFBP5, HOXD4, STK25, DBNL, ITPKA, PIGL, OR4C13, XDH, C1QL2, CATSPERH, MMP15, CHST10, KHDRBS1, OR2AG1, TCF23, PPP1R12C, RAB5IF, ZNF576, SOCS4, WNK3,
ADGRL1, MT1G, PKD2L1, SLCO1B1, CCS, GLI2, WBP2, GCM2, SPATA31A7, AIF1L, SPRED2, BCL7C, PPP4R1, STXBP1, MATN3, SLC16A5, OR51B5, NPBWR2, TOP1MT, LCE3B, TEK, ZNF862, USP2, CNTF, SLC18A2,
CPEB3, AGBL3, ABCD3, SRGAP3, FAM184B, ZNF674, SLC25A25, VPS4A, ADRB3, PRR14, DEF6, YLPM1, LRIF1, GPR15LG, RHEBL1, PCDHGA3, SIAE, FEM1C, GLP1R, HMGB4, MCCD1, XYLT2, SLC10A7, HAL, OR5AC2,
LCE3C, HR, TPCN1, EDEM1, ATG4C, OR10Q1, GUCY2F, MEX3C, TMEM236, HABP2, AMBN, H3-3B, DNAAF3, ATM, RFFL, DTX1, APOF, ARHGAP25, RAD51B, SDR42E1, DOK1, RPUSD1, DAW1, ANKRD29, HASPIN,
NYAP2, KRTAP21-2, MPST, POTEF

Link: https://depmap.org/portal/cell_line/ACH-000520
